Organism: Schizosaccharomyces pombe
Source: Gene Ontology annotations
Aspect: cellular component
Evidence codes: IBA biological aspect of ancestor; IPI physical interaction; TAS traceable author statement

Genes annotated directly (3):
- xrc4 (protein Xrc4): part of, IPI PMID:24847916; IPI with lig4 PMID:24847916
- lig4: part of, IPI PMID:24847916; IPI with xrc4 PMID:24847916; IBA
- xlf1 (XRCC4-like factor xlf1): part of, TAS PMID:17151234

GO term: DNA ligase IV complex
A eukaryotically conserved protein complex that contains DNA ligase IV and is involved in DNA repair by non-homologous end joining; in addition to the ligase, the complex also contains XRCC4 or a homolog, e.g. Saccharomyces Lif1p.
Identifier: GO:0032807
Synonyms: DNA ligase IV-XRCC4 complex
Parent terms: is a nonhomologous end joining complex; is a nuclear protein-containing complex
